Kinase: PAN3 (poly(A) specific ribonuclease subunit PAN3)
Species: Homo sapiens
Database: KEA3, GTEx.coexp library
Content: genes co-expressed with the kinase across GTEx samples

Co-expressed genes (300):
RAD51-AS1, SETDB1, HNRNPA3, CEP95, TAF1C, WDR33, MDM4, ZNF600, MRNIP, BRAF, ZNF789, KANSL1, PKN2, MED13L, ORC2, RPL32P3, NFE2L3, IP6K2, SETDB2, SUN1, INO80D, PROSER1, ADAT2, BTAF1, BRD1,
SRRM1, RBL2, RBM33, NVL, ANAPC2, SRSF4, NFATC2IP, CDK13, ZNF7, SRSF11, TASOR, DHX15, PSMA3-AS1, SZT2, ZNF266, ZNF12, TRIM33, CENPT, ZNF518A, ARGLU1, LRIG2, LYST, PRPF38B, DIP2A, UNK,
MSL1, CNOT6L, METTL3, PIGG, PTBP1, ZNF384, ZNF354B, PRRC2C, ANAPC4, SENP7, ZSCAN25, CTDSPL2, ATP13A1, ITPR3, NFRKB, IKBKB, PCF11, GTF3C2, HGSNAT, KMT2E, ZNF207, DENND4C, SP1, SMARCD1, PAXBP1,
CTC1, PIGL, KHDC4, SFI1, CLK1, TUBGCP6, VPS36, BCLAF1, MBTD1, LEMD2, VPS54, CREBBP, DMTF1, ZBTB37, NIPBL, MAML1, MTF2, ASXL1, SFPQ, ZNF736, HNRNPH1, GGA3, GIGYF1, NPAT, ANKRD49,
ZRANB2, CCNL1, KHNYN, PI4KB, SF1, CEPT1, MON2, ATXN7, PNISR, LUC7L3, XAB2, SNRNP200, FBXW2, MYSM1, SFSWAP, H3-3B, ZNF335, NOP53, CASP2, KMT2A, CHD6, ZNF662, CREBZF, CEP44, LENG8,
ZC3H11A, CLK2, ERCC5, KDM6A, SF3B1, PCGF3, KAT6A, ATF6B, FAM111A, OGA, PRPF39, TENT4A, DDX17, RHOT2, XRN1, DICER1, YJU2B, PNN, ATAD2B, ZBED5, RBM26, PRP4K, ZNF767P, TUG1, HEATR5B,
SECISBP2, SNRK, FAM76B, LRCH1, CCNL2, HAUS3, RBM25, BPTF, METTL17, RASA2, ZNF44, TCERG1, NHLRC3, ZFC3H1, OGT, PLA2G4B, ANKHD1, ZNF841, LUC7L2, RICTOR, NUMA1, ZMYM2, PIK3IP1, ZNF655, SENP6,
CCNT2, JMJD1C, YTHDC2, SP3, UHRF2, PHIP, DIDO1, PPWD1, RNF44, EPC1, ARID2, THAP9-AS1, SLC26A5, BRWD3, CREB1, TMEM147-AS1, ZNF525, BAZ2A, FAM193B, HPS4, SETD5, ZNF333, KDM5A, ZNF345, KMT2D,
TTC17, USP3, DDX39B, NPIPB5, FAM13A-AS1, MIDEAS, MAP3K2, ZCCHC8, SRSF5, STX16, TENT2, CLASRP, KDM3A, RBM39, TIA1, XRCC3, HAUS5, ZNF439, SRRM2, NCBP3, BTG1, SLTM, IRF3, ARID1A, MFSD8,
TOP3B, NUP160, CPSF6, ANKZF1, GON4L, ODF2L, U2SURP, HNRNPD, PELI2, ZMYM6, PCBP2, ARID4A, ZNF136, KDM4C, TMEM198B, BOD1L1, FNBP4, ARID4B, SUDS3, NUP85, HNRNPL, TMEM259, CXXC1, RSRC2, CRAMP1,
MED23, FAAP100, MSL2, DENND6A, INTS6L, MAU2, LY6G5B, ZNF182, MCM9, QRICH1, YTHDC1, ALG13, PHF3, CHD8, SREK1, KMT5B, GOLGA8A, MAP3K1, EXOSC10, BCLAF3, BICRAL, SRSF2, CENPC, CNOT2, NEMP1,
EML4, AKAP17A, WDR11, NKTR, NDST2, GPBP1L1, SUSD6, ZNF783, ILF3, ZNF33A, PRPF3, POU2F1, PUM2, RBM5, ACIN1, BRD2, KDM2A, ANKRD36, CHD2, IST1, PPP4R3A, ATG2B, MMS19, ZNF700, MAML3
